Organism: Mus musculus
Source: miEAA, miRPathDB GO Cellular component mature

microRNAs (2):
- mmu-miR-3093-3p
- mmu-miR-3964

microRNA set: cytoplasmic vesicle membrane
